Organism: Mus musculus
Source: MSigDB 2026.2.Mm, GO biological process

Members (5):
Il17a Il17f Klk7 Nod2 Pgc

Gene list: GOBP_POSITIVE_REGULATION_OF_ANTIMICROBIAL_PEPTIDE_PRODUCTION
positive regulation of antimicrobial peptide production
Exact source: GO:0002225
